Organism: Homo sapiens
Source: Probes & Drugs

Targets (18):
- CCNB1 (cyclin B1): cellular pActivity 7.31
- MNAT1 (MNAT1 component of CDK activating kinase): cellular pActivity 6.5
- CCND1 (cyclin D1): cellular pActivity 6.86
- CCNE1 (cyclin E1): cellular pActivity 8.52
- CCNH (cyclin H): cellular pActivity 6.5
- CDK4 (cyclin dependent kinase 4): cellular pActivity 6.86
- CDK7 (cyclin dependent kinase 7): cellular pActivity 6.5
- CDK5R1 (cyclin dependent kinase 5 regulatory subunit 1): cellular pActivity 8.15
- GSK3A (glycogen synthase kinase 3 alpha): biochemical pActivity 6.76
- CDK1 (cyclin dependent kinase 1): biochemical pActivity 7.0
- NTRK1 (neurotrophic receptor tyrosine kinase 1): biochemical pActivity 8.05; cellular pActivity 8.05
- CDK2 (cyclin dependent kinase 2): biochemical pActivity 8.0
- CDK9 (cyclin dependent kinase 9): cellular pActivity 6.27
- CCNA1 (cyclin A1): biochemical pActivity 8.0
- CCNA2 (cyclin A2): biochemical pActivity 8.0
- CDK5 (cyclin dependent kinase 5): cellular pActivity 8.15
- CCNT1 (cyclin T1): cellular pActivity 6.27
- GSK3B (glycogen synthase kinase 3 beta): biochemical pActivity 7.93

Compound: GW8510
